Diabetes mellitus
Homo sapiens, Enrichr library PheWeb 2019

Set type: genes mapped to variants associated with a trait
Resource: http://pheweb.sph.umich.edu/

Genes (41):
- RNF19A (ring finger protein 19A, RBR E3 ubiquitin protein ligase)
- VPS53 (VPS53 subunit of GARP complex)
- RUNX3 (RUNX family transcription factor 3)
- SUSD5 (sushi domain containing 5)
- HLA-DRB1 (major histocompatibility complex, class II, DR beta 1)
- HLA-DRA (major histocompatibility complex, class II, DR alpha)
- RAB31 (RAB31, member RAS oncogene family)
- DCAF8L1 (DDB1 and CUL4 associated factor 8 like 1)
- MAD1L1 (mitotic arrest deficient 1 like 1)
- GYPB (glycophorin B (MNS blood group))
- POU5F1B (POU class 5 homeobox 1B)
- NLRP1 (NLR family pyrin domain containing 1)
- XPNPEP3 (X-prolyl aminopeptidase 3)
- GYPA (glycophorin A (MNS blood group))
- TSC1 (TSC complex subunit 1)
- GALC (galactosylceramidase)
- LRFN2 (leucine rich repeat and fibronectin type III domain containing 2)
- MAP1S (microtubule associated protein 1S)
- CDKAL1 (CDKAL1 threonylcarbamoyladenosine tRNA methylthiotransferase)
- NAT1 (N-acetyltransferase 1)
- PCSK5 (proprotein convertase subtilisin/kexin type 5)
- USP25 (ubiquitin specific peptidase 25)
- ZNF536 (zinc finger protein 536)
- TCERG1L (transcription elongation regulator 1 like)
- RUMY4 (RUMY family member 4)
- TBC1D22A (TBC1 domain family member 22A)
- ASAH1 (N-acylsphingosine amidohydrolase 1)
- NCAM2 (neural cell adhesion molecule 2)
- HIPK2 (homeodomain interacting protein kinase 2)
- CD180 (CD180 molecule)
- OTC (ornithine transcarbamylase)
- IFTAP (intraflagellar transport associated protein)
- TLE3 (TLE family member 3, transcriptional corepressor)
- TCF7L2 (transcription factor 7 like 2)
- ZNF622 (zinc finger protein 622)
- TBC1D3G (TBC1 domain family member 3G)
- TSPAN7 (tetraspanin 7)
- FTO (FTO alpha-ketoglutarate dependent dioxygenase)
- SLIT2 (slit guidance ligand 2)
- LRRC75A (leucine rich repeat containing 75A)
- NOX3 (NADPH oxidase 3)
